GO term: ear morphogenesis
Species: Canis lupus familiaris
Database: Gene Ontology annotations
Description: The process in which the anatomical structures of the ear are generated and organized. The ear is the sense organ in vertebrates that is specialized for the detection of sound, and the maintenance of balance. Includes the outer ear and middle ear, which collect and transmit sound waves; and the inner ear, which contains the organs of balance and (except in fish) hearing. Also includes the pinna, the visible part of the outer ear, present in some mammals.
Identifier: GO:0042471
Synonyms: hearing organ morphogenesis
Parent terms: is a embryonic organ morphogenesis; is a sensory organ morphogenesis; part of ear development
Child terms with annotated genes: inner ear morphogenesis (25); outer ear morphogenesis (1); middle ear morphogenesis (4)
Aspect: biological process
Evidence codes: IEA electronic annotation

Genes annotated directly (1):
- NIPBL (NIPBL cohesin loading factor): involved in, IEA

Further genes annotated to more specific terms (29):
CHD7, CLRN2, EDNRA, EPHB2, EYA1, GSC, HOXA1, KCNQ1, LRIG1, LRIG3, MYO3B, MYO6, NECTIN3, NEUROG1, NOG, OSR1, OTOP1, PDZD7, PLS1, POU3F4, SOBP, SOX9, TBX2, TIFAB, TMIE,
TPRN, TTC39C, USH1C, WHRN
